GO term: regulation of cytokinesis, actomyosin contractile ring assembly
Species: Gallus gallus
Database: Gene Ontology annotations
Description: Any process that modulates the frequency, rate or extent of cytokinesis, actomyosin contractile ring assembly.
Identifier: GO:2000431
Synonyms: regulation of contractile ring assembly
Parent terms: is a regulation of cytokinetic process; is a regulation of cellular component biogenesis; is a regulation of actomyosin structure organization
Regulates: regulates actomyosin contractile ring assembly
Aspect: biological process
Evidence codes: IEA electronic annotation

Genes annotated directly (1):
- ECT2 (epithelial cell transforming 2): involved in, IEA
